Layer 6 Glutamatergic Neuron, Corticothalamic-Projecting 2 CL0000679
Homo sapiens, Enrichr library Azimuth Cell Types 2021

Set type: marker genes of a cell type
Resource: https://azimuth.hubmapconsortium.org/

Genes (10):
- ABO (ABO, alpha 1-3-N-acetylgalactosaminyltransferase and alpha 1-3-galactosyltransferase)
- ADAMTSL1 (ADAMTS like 1)
- DCHS2 (dachsous cadherin-related 2)
- ERBB4 (erb-b2 receptor tyrosine kinase 4)
- IL4R (interleukin 4 receptor)
- PRKD1 (protein kinase D1)
- ROBO2 (roundabout guidance receptor 2)
- SH2D1B (SH2 domain containing 1B)
- VWA2 (von Willebrand factor A domain containing 2)
- ZNF804B (zinc finger protein 804B)
